SIN3A_H1-hESC_hg19_2 (part 2 of 2)
Homo sapiens, Harmonizome dataset ENCODE Transcription Factor Binding Site Profiles

Set type: transcription factor binding site profile
Association: gene-transcription factor binding site profile associations by binding of transcription factor near transcription start site of gene in cell line
Measurement: transcription factor DNA-binding by ChIP-seq

Genes, continued:
CENPL, DYRK1B, H2BC9, RHOG, H4C12, MTREX, CAD, RNASEH1, SLC1A3, SHQ1, AFG2A, GPATCH1, HBP1, MON1A, ZFP91-CNTF, RPS26, WARS1, NUDCD2, KLHL12, GTF3C4, IFT80, EDRF1, FIS1, STAM2, USP47,
PER2, FANCD2, YARS1, DPY30, PLXNA2, BLOC1S1-RDH5, ZNF579, SIAH2, PHTF2, UBXN1, MYCN, LRRFIP2, MYCBP, BASP1-AS1, NARF, KIF23, RAB11FIP2, ATP6V1C1, RPLP1, HIGD2A, TSSK6, BCL9, NOP10, KNTC1, GPX1,
KIF15, ZNF552, FBXO32, TUT1, TMEM126B, PPAN, RPS15, SERINC4, TMEM237, SYF2, SNORA67, RPS27A, SHCBP1, PSMB3, MICOS10, MOB1B, ZNFX1, ZNF253, SNORD49A, LSM1, INTS8, RFT1, SNORD72, LOC100507564, FAM53C,
SLC30A6, SNORD18C, RABAC1, VPS4B, ZPR1, RAB37, PLEKHG5, PTRH1, WDR36, CLPTM1, P2RX5, SNORA53, C6orf118, FAM78A, ZNF462, ZZZ3, COG4, GEN1, MEIS2, H3C4, ZC3H6, AP3S2, MIR4665, COL1A2, RRAGC,
CCAR2, FAU, CENPN, HDLBP, ZKSCAN8, GFI1B, MRPL49, RPL19, SLC39A3, MRPS16, CASC2, MPC2, TSHZ3, C8orf48, RPL23, NSL1, DNAJC8, MCL1, CEP57L1, JUNB, CWC25, OLMALINC, SNORD95, SH3GL1, RRP9,
ZNF432, BMS1P4, MRPS18C, INO80, C6orf62, IFI27L2, SASS6, KLHL7, SDF2, EME2, H2BC17, PIGL, VIRMA, POP4, HNRNPD, VASP, PSMA5, MCM4, TUBA1C, SNAPC5, LDHA, ENTPD3-AS1, ZNF614, ZNF473, PHOSPHO2,
SEC24D, ANKHD1-EIF4EBP3, SNORA57, ELOVL6, OTUB1, CARTPT, MRPL16, SPATA4, EIF4A3, CDK4, SYT6, SENP1, ZNF142, ANAPC10, ZC2HC1A, ZMYM6, PRDX1, KPNA1, SLIRP, SLC1A5, COX7C, RPL38, SFXN2, MB21D2, ATP5MC3,
SHPK, UTS2B, FARSB, ZNF202, MED19, LRPPRC, VPS16, PBK, RPS6KB2, PHGDH, SMC4, LOC100294362, TCN2, MRPL27, N4BP2L1, QTRT1, XRN1, SNORD47, TMEM109, UBR7, INO80D, LRRN1, RBSN, ALG5, TBC1D8,
STEAP2, RPIA, PIM2, RABGGTA, DGCR8, IFT20, RPS7, PEX5, DYNLT2, LOC646862, NDUFB5, MRE11, MIR302A, POLR2F, TIMM8B, ARPC2, KIAA1143, UBE2G2, MIR3651, TMEM9B, ARL6IP1, JADE1, USP30, AHDC1, S100PBP,
DIS3, SELENOT, PPARGC1B, H2BC15, NSUN3, FAAP100, TOX4, SNX33, BBOF1, MYL6, SLC7A5, FRAS1, ZNF708, ALKBH8, SMC3, WEE1, VCAN, MBLAC2, H3C12, DNAAF11, FOXP4, LRGUK, TMEM203, NMD3, TTF1,
ZSWIM3, COMMD4, ERP44, PSAP, RTN4, CDC42SE1, ANKRA2, WDR25, GMNN, ZSWIM8, DNAJA1, ZBTB35, SEC61A1, NLRP14, PEX19, FAM219A, UBE2G1, GDAP1L1, FBXW7, RALGDS, RSPH1, HNRNPUL2-BSCL2, RPS8, ARCN1, BAZ1B,
BUD13, EIF6, MCEE, GCDH, MATR3, CFAP61, WASHC2C, MFSD11, GLT8D1, PANK3, HERPUD1, WDR54, COX11, HNRNPUL1, TMF1, BAZ2A, DGCR6, EEF1AKMT3, ZSWIM5, ZNF587, ZBTB10, NME3, PLAG1, NUP155, HJURP,
LINS1, GAD2, SUV39H2, SMC6, SNAP25, DDX20, RBM39, DHX57, TRIM24, RTN4IP1, RAD9A, C7orf57, MAP9, C19orf53, BSN, TXNDC12, SANBR, LRIG1, SHF, HSDL1, LINC00475, RAB14, CCDC186, UQCC6, HSPBP1,
CREB3L2, SEZ6L2, SNX30, H1-5, PRCP, SPIRE2, NDUFA5, VTI1A, FAM114A2, ZNF571, HEXIM1, MIR200C, MCTS1, KLHL3, CGN, SLC38A2, KIFC2, SLC39A6, MRPS23, SEMA3A, MBTD1, GEMIN7, SNORD44, RNU12, NAGK,
TCP11L2, TTI2, SVEP1, IFT46, PENK, GAS1, USF3, NFE2L3, SLF1, ERCC6L2, VPS35, DNAH2, RWDD1, EEF1E1, MAN2C1, ZGRF1, SNORA16A, QARS, DCUN1D2, FAM13A, SLC39A8, EIF3L, ZNF721, RPL35A, FRG1,
SNHG12, STX12, PRPF38A, H3-3B, RFC5, JMJD6, RPS5, DBT, EFCAB7, TOMM70, BRMS1, RNU4ATAC, ATXN10, CFAP65, DCTN6, TBC1D22A, LRRC1, EIF3K, EXTL2, PRKDC, SPHK2, FUZ, SNRNP200, GDI2, TXNL1,
EIF3I, ARMC10, WDR75, SKIC3, LOC100288748, VPS72, TRMT44, H2AC11, IFT74, MIR3064, SNORD58C, TBCC, SNORA21, PLEKHA5, SHLD1, TMEM79, TM4SF1, GABRB3, TMEM263, PTPRG, LINC00273, ZBTB18, SNRPA1, ESPL1, NFKBIB,
ARFGAP3, TSLIG3C, ZNF250, DTYMK, DPP3, RAB3C, ZNF766, MTHFR, TNNT1, STXBP5L, SEC22B, LAMTOR3, PIGK, PCF11, ANKRD11, RPS20, SF3A3, ZCCHC3, HPS5, PSMD13, LOC100132356, SARM1, MFAP3, KIAA0825, BCL11A,
NOC4L, CAVIN1, MIR141, WDR7, CCNG1, ATG14, ZNF785, TMX1, IDI1, EYA3, MCM8, RTKN, CFAP53, CBS, CCDC97, SF3B5, ZNF665, VEZT, TMEM121B, RRP8, NFKBID, DMTF1, FAHD1, EIF4EBP3, NIP7,
NUDT5, GPALPP1, U2AF1L4, GALNS, BIRC5, ZC2HC1C, ZNF114, GSPT1, HPDL, FKBP3, TPR, TMEM196, WWOX, NCOR1, MATCAP2, SYS1, PTGES3, C15orf40, POLR3D, KDM5B, SCG3, FBXO22, CTSA, TAF11, XRCC4,
NOP9, LRRTM3, H4C6, PSMB7, ACTB, HDAC3, CPEB3, WHRN, HMGA2, TRAPPC2B, SPRYD4, NDUFC1, RECQL, NALF2, FGD6, HCN3, H2AC15, MCRS1, RPLP2, MRPL47, TMEM187, GALK2, RAP2B, LOC389033, PEX5L,
HSPA1L, INTS4, RSAD1, MOB3B, RNF167, TAF6, TNRC6A, RNF40, CUTC, PSMA2, DIDO1, MTERF4, SPAG8, CIP2A, TMED8, EIF1, PHF13, RING1, CLTC, MIR3652, PPRC1, SLC35B1, NPLOC4, LIN28A, USP31,
MOB1A, ZNF34, GINM1, CLN3, SCLT1, EIF4A2, QTRT2, SV2A, TCP1, NACC1, SUMF1, VPS45, MAP3K1, PHF20L1, SNORD35A, ABL2, PCBP1-AS1, MRPS2, RNF125, ZNF426, PTPRN, PSMC5, DDX51, ANKRD1, CDK11A,
CCT7, TMSB4X, SAMD10, SNORD45A, PHF21A, H2AX, ELP5, INA, DYDC1, POLL, TTC29, RXYLT1, IQCE, C8orf44, LMBRD2, SLC25A32, CDKN2B, SESTD1, CACNA1G, IFT56, PALM2AKAP2, PLA2G15, RIMKLA, TMEM198, FLII,
MTFR2, NOL8, NME7, POLR3A, CASP9, PPM1D, SUDS3, DNAJB9, SPAG17, COPB2, RIMS2, FUBP1, C2CD5, ZNF821, GAS5, MIR92B, LAMP5, AMER3, TOMM7, SCARNA13, VPS53, RPL26, MED20, FPGS, DYNLL2,
PPIG, USP38, SCO2, PGAP1, MCM3, CEP135, MMAB, ZNF497, SNAP91, NEK9, GPR158, SUGP2, ITFG2, DHFR2, TENT2, RANBP10, EIF3D, RTN2, GULP1, ZNF90, EXOSC8, KCNB1, INAFM1, TRAPPC6B, KLHDC3,
NCDN, PBRM1, GTSE1-DT, TTC5, DISP2, FSAF1, TRAPPC8, BMAL1, ABITRAM, NAA50, MOB4, PABPC1, SGSM2, CHCHD5, PLEKHG3, HSPD1, C10orf55, BZW1, SPNS1, AURKB, DDX5, CNPY2, SLC33A1, PSMA3, ASB8,
HSPB1, MNT, ZFP91, PLOD3, TBC1D17, FKBP1A-SDCBP2, PHC1, SNORD15A, GRM5, DRC9, AAGAB, SNX3, MIR4727, ADAT1, CDH3, INHBB, OSER1, BORCS6, TIAL1, BEX1, LOC100289361, MED27, CENPW, SLC17A5, UVRAG,
ZNF551, CRMP1, YBEY, HSPA5, PALB2, CCDC191, TTC8, DHX32, NCAPH2, SLC68A1, DDX41, PFN1, PYM1, BACE1, ZBTB49, TSLIG3A, STOML1, RAB1A, NAA40, MKKS, SNAPC3, ZSCAN23, DERL1, VCPKMT, R3HCC1,
LRRC23, KRAS, HADHB, SNX17, MIR124-2, LNP1, ACOX1, PER1, PCDHB1, C1orf159, DHRS1, ARHGEF19, DYNLRB2, ALMS1, MITF, CHTOP, ATP6V1E1, NOL10, MIR367, DNTTIP2, GRM2, PPIL1, XPC, AK8, S100A6,
ZSCAN29, APOM, INO80C, COBLL1, GMPPB, ATG16L1, NDRG1, CINP, ADCY2, ZNF669, MAIP1, FKBPL, WDR55, SLC35H1, GARS1, FTO, ZNF460, SACS, MIPEP, RPL10, RPS19, C16orf86, USF1, RSU1, LSG1,
SCFD2, RRP12, METTL1, DNAH9, CXADR, YWHAZ, NOP2, MICAL2, CFAP43, DBF4B, EHD3, ANG, MCM3AP, HCFC1, AP3D1, SLC2A4, SLC25A38, GPATCH3, SNHG29, HYPK, ALG11, ZKSCAN4, TIMM10, ZBTB37, RGCC,
SNORA33, HAUS7, SYNJ2BP, SURF6, HPD, NYAP2, GPR107, TIMM22, CPNE9, MIR3190, TMEM230, SLC25A20, KDM2B, NOP58, CHTF8, EIF1AD, NEDD8, RPL11, SAXO2, GATC, CCDC107, CREB3L1, KMT5A, WIPI1, TATDN3,
MIR1181, FLJ37035, RELCH, TRIM41, CWC15, CTNNA2, CYB5D1, PKN2, ERI1, RELL2, CCDC60, WBP4, EIF2B1, RPL31, DBR1, RPS2, LGALS8-AS1, GPAM, SRSF1, FGFBP3, ARIH2OS, MEX3A, ST8SIA3, INO80E, BRIX1,
ABHD4, TMEM59, ID1, LTN1, KDR, WASHC5, PPP6R3, PAQR4, CEP162, BLOC1S1, RNF121, NFX1, KMT2A, VPS37A, RPL24, LOC100133315, ATP6V1A, TTC23, MIR4729, ATN1, ANAPC7, NUP54, SNF8, BUD31, PEPD,
MLLT11, SYNGAP1, CASKIN2, TRAFD1, FTL, ELOF1, SCAMP5, PRPF18, NXT1, ALKBH6, POLD3, CLPX, PIERCE1, STX18, CD63, E2F3, ZNF675, PCLO, MDH1, C4orf33, SLC25A40, TIMMDC1, NDUFA1, FBXO15, NAA16,
CFAP144, MIR302D, TRPC4AP, ENO1-AS1, POC1A, PAXBP1, AIRIM, TLE4, DNAI7, NUDCD3, NDUFA13, EEF1A1, SNORD46, PDE6D, CCN1, BARHL1, ACTR1A, SEM1, EPRS1, TYW5, SCARNA16, LOC652276, TSG101, ZFYVE28, MAP4K1,
FASN, BASP1, POLR2L, AFF4, GFM1, TSEN2, CCND3, CREBL2, UBALD2, RPL23AP7, AATF, EXO1, RPL10A, METTL2A, RBL2, ZNF649, H4C16, DNAAF1, PICALM, CCDC180, CIAO2A, VAMP4, HEATR1, TNS2, NAA38,
DPH3, DNAJB5, TGIF2-RAB5IF, H2BC11, MAF, ALG3, ANKRD13B, KATNAL2, ATP13A1, SEMA3E, ELAVL1, TTLL11, RCL1, USP44, RNASE4, GNAO1, RFXAP, SLC35F4, AEBP2, CYB5R4, SRP19, EXOC5, OAT, TRIM67, NDUFB6,
DDX25, FCF1, PIM1, USP15, IQCH, RPN1, SLC22A23, CDC25A, INO80B, RPL17-C18orf32, LAMC1, ECSIT, DAPK3, DARS1, DDX50, STIL, CHMP1B, MYO1E, NAA15, TYW1B, LOC100507217, TPMT, PPIB, USP20, RMI1,
TTK, TAF5, CEP95, RNF166, VASH2, PSMB1, ZNF24, GABPB2, URB1, PRLHR, EXOC2, DHCR24, TCEANC2, CABP1, DVL2, ZNF3, H2AC7, MRPL3, SHANK1, SETDB1, KANSL3, IL6ST, SPRY4, TNPO2, ABT1,
STC2, NME5, RBM26-AS1, PURG, MIR2110, SNORA75, SLC12A9, GDE1, UBC, RIC8A, ATP5PB, ARRDC4, CYP46A1, H2AZ1, PSMD5, NCAPG, ERAL1, ATP5MG, ARHGAP42, MYO18A, CTDNEP1, EFHC1, MCUB, RNF138, PAXBP1-AS1,
DENR, DDX39B, GNG4, BCL6, CDK20, C1QBP, WDHD1, RPL7L1, RIIAD1, ISY1, AKIRIN2, C3orf18, CEBPB, GFPT1, DUSP3, ESRG, ZNF791, RPS27L, TPCN1, WASHC2A, CENPO, TRMT13, ZC3H13, TMEM69, ZNHIT1,
PI4KB, UBQLN4, MLX, EHMT1, TAF1, HEXIM2, RPL37A, GSS, SNORD76, FKBP1A, KMT2C, RPS11, GADD45G, PITPNB, H2BC21, RPSA, RXFP3, ZBTB6, LOC100506713, PACRGL, BRINP1, DUSP1, DERL3, SMARCAD1, GBF1,
POLR1F, DNER, GAR1, INSM2, RPL36, ZDHHC6, OSGEP, KBTBD4, CLVS1, MIR4453HG, FANCI, RNF25, C2CD4A, CCNT1, CPLX2, SLIRP-OT1, CNPPD1, GLI3, CASP8AP2, GLRA2, PIGH, CORO1C, PI4KA, CFAP251, TIMM21,
TMEM39A, MORF4L1, DCAF16, SNORA70, EEF2KMT, ACTMAP, ZBED11, CEP44, TRMT10A, SEC14L1, H2BC13, MAX, KDM4D, MATCAP1, DHX33, MIR7-3HG, KRT8, GNMT, DNTTIP1, FAM120AOS, GLS, TOR1A, PHB1, ADGRB3, ENO1,
TSPYL4, HINT3, TAF9B, EEF2K, GRM4, CD9, ITPA, PRXL2A, ING2, AKT1S1, CAND1, PCBP1, TNR, RGS5, DDIAS, C11orf52, ELAPOR1, FANK1, HIVEP1, FBXL17, FBXL20, POLR2A, RIT1, SEMA6A, URM1,
MIR3913-1, GLE1, PUSL1, ST6GAL1, H1-2, HMGB2, SYNRG, SNORA61, DNMT3A, WDFY1, H3C11, LTAP1, CAPZA1, SEC61B, ZNF256, RNF213, CHST11, ZNF701, ZNF430, CTNNB1, GFM2, ZNHIT2, SPPL3, RBM26, NDUFA8,
TCF7L1, CENPU, EXOC1, RUNDC3A, CENPQ, CDK2, KDM4C, MACROD1, TOB1, SST, KNOP1, ALX1, SKIDA1, PPP4R3B, MIR3193, TMEM167A, SEC11C, TRMT1L, SOX4, ADAMTS3, ZDHHC16, ARHGEF2, ZFAND2A, KAT8, NPC1,
TYK2, TSFM, DPYSL2, FAF1, SNORD82, SMCR8, PPP6R1, RUNDC1, DRG1, SNORD26, UBL5, MRPS14, ETNK1, ARHGAP12, CALB1, PCDH8, BYSL, DHPS, ZNF79, NRAS, TSPAN4, PCYT1A, MIR93, VSTM2A, RBBP6,
L1CAM, SLC25A16, ZFAND3, TUBD1, GDPGP1, QPCTL, TNFAIP1, ZNF768, FNBP1L, USP5, H2AC16, KCNK12, ACIN1, PDCD6IP, ADCK5, MYCBP2, EIF1B, USP14, MIR1539, GPN1, FXYD6-FXYD2, TPST1, TBC1D22B, MIR3187, AP4M1,
UQCC5, DENND1B, DNAJC25-GNG10, RTF2, TRIM25, SEC31A, DNAAF4-CCPG1, INTS6, TSR3, LYRM7, RGP1, GIMAP5, REPIN1, BTRC, PTEN, PRPF3, ZNF805, FGF14-IT1, TECPR2, PDE9A, S100A13, CCDC138, WDR47, FAM161A, MIR34C,
GRIN3A, COG7, CTH, UBR1, BAG4, SNORD65, ABCD2, BTBD3, SNHG8, SELENOH, NOL12, TRIB1, RIF1, SRD5A1, SNHG4, HDGF, MRPL51, SLC3A2, APLF, TEFM, MRPS21, PCCA, H3C8, HNRNPF, NUP160,
SNORA66, GJA10, EIF4EBP1, IPO7, BUB3, UTP18, QRSL1, TTC28-AS1, DDX49, GLMP, SNORD105, JARID2, SNORD15B, IQGAP3, NASP, SUPV3L1, COX7A2L, SNRPA, PFKM, WBP1L, BLZF1, CTU1, ZNF214, CDCA8, PCK2,
CPEB4, ABCC5, ANK1, RTEL1-TNFRSF6B, ATP6V1G2, OLFM3, VPS50, ZFC3H1, POGLUT2, PSMD3, RPL28, RTL8C, REXO4, UHRF2, SIRT2, TRMT6, CASC15, ARF4, RIOK3, CKS2, KCNS2, GEMIN5, UCHL1, FASTKD2, PHLPP1,
PSME3IP1, MXD1, G6PC3, DUT, TMEM231, ING4, PDK2, PKNOX2, ARL8B, TRMT61A, TRPC1, ATOSB, TBP, WDR19, DXO, ZNF778, BANF1, SNTG1, DLAT, H2AC20, CHMP5, RPL41, CHCHD7, DYNC2H1, ECRG4,
GTF3C5, SNHG32, HOATZ, PPIL3, MAP1B, MGAT2, CDK7, RBM34, DDX19A, RPL15, RAP2A, HNRNPA2B1, GAPDH, UBE2B, MARCHF4, CCT2, PRKD1, SPATA6, LINC00324, NDUFS1, MYC, PKNOX1, ENKUR, MIR1253, TRAF7,
CYP51A1, CEMIP, TSEN54, TEKT1, POLR3B, HNRNPUL2, IGHMBP2, ANAPC13, LAMTOR5, KIF16B, H2BC14, KLHL18, DENND11, MVK, DUSP19, UBE3D, MYL12B, RETSAT, CDC14A, DUS3L, ZC3H10, PPM1E, SNRPD1, MIR3124, ZNRD2,
GDAP2, PDCD6, CHD2, KTI12, BLCAP, UGP2, SLC16A1, MAP3K11, POU4F1, DNAJB14, RPL27, FIGN, IGF2BP3, MBD6, PIGS, NDUFA9, ALK, SDAD1, DRC3, TTC16, PDCD2, H2BC10, ZC3H18, EIF2B2, SLC6A15,
RPUSD4, TRUB2, MACO1, HNRNPU, DARS2, VPS11, PIGN, WDR73, BMP2K, MTCL3, PPM1G, GNG3, HELLS, CDK1, HELQ, COTL1, MIR659, CALCOCO1, EXOSC3, POLDIP3, PIK3R1, TTC9C, C14orf119, ZBTB41, ITGB1BP1,
SNORD31, KHDRBS1, AAMDC, PHPT1, ALS2, CIMIP5, SLITRK1, DCAF8, TAF12, TPX2, CHUK, SMPD3, MANEAL, MCF2L2, CCDC40, H4C1, C6orf89, SNHG5, TMEM217, OPRM1, FASTKD5, MIR3655, SAP130, BET1L, NEURL2,
SOBP, LARS1, DHRS3, ZSWIM2, DCDC1, HSP90B1, DYDC2, TRIM38, BTBD10, ANGPTL5, AHI1, CALM1, IGBP1, SLC25A5, TPI1, ARHGAP1, NEMP1, HECTD3, FKBP14, TBC1D30, CUTA, SIRT1, TSR1, RABL2A, NEK5,
KLHL20, CFAP298, KCNAB2, GRK3, INTU, CCNA1, HNRNPL, NEK2, TTC14, HMGN2, PERP, SMPDL3B, H2AC4, CTNNAL1, ITGB3BP, FAM174C, SLC43A2, CKAP5, ADAT2, CDH22, MIR302C, SGO2, EEF2, RAD23A, RPL34,
SNHG10, SNORD18A, KIF18B, MXD3, TTC23L, EEF1E1-BLOC1S5, ARL5A, CDKN2B-AS1, WDR82, DCAF6, CNBP, DNAAF2, HNRNPDL, DUSP10, HAS3, PFAS, CEP290, KRT19, SNORA3B, CFAP57, NTSR2, IFT70A, NHLRC3, HIF1A, NCLN,
DNAJC5, ACY1, SNHG20, CBX6, GPR78, SBDSP1, ZDHHC9, MIR4505, PGK1, UNC13A, KHK, MED8, KLHDC8B, GNPTG, ZNF581, ADAM9, HCFC2, INSIG1, GPATCH4, PSMA3-AS1, TSLIG3B, SAMD15, INVS, INTS12, SLC38A6,
DNAJC30, TAF1A, WRAP53, ABCE1, LINC00485, CNN3, UBE2C, PRKAB2, BOD1, PUS1, RESP18, RPL18, GPRC5B, COMMD9, NSMCE2, ARB2A, MED28, DPH1, DBF4, FAM174A, STMN3, ZNF451, DNAJC1, GNL3, QRICH1,
SLC35F2, DNAAF8, TSACC, RRP15, KARS1, CIDECP1, ZNHIT6, FGF14, AHSA1, FGF12, IK, CEP43, TUBA1B, TRIQK, LRRC59, POLR1B, PPP1R7, ALKBH1, MIR3131, RPH3A, LHFPL4, SLC16A6, GPR19, CFAP299, MEA1,
PCSK1, SPATA33, ADSL, TIMM29, LTV1, RIOK2, NBR2, RAB39A, TGIF2, CFAP119, H2BC12, GOLT1B, GSTZ1, RPS6KB1, HSPA6, RABL3, FN3KRP, UBB, ALG9, ZHX1-C8orf76, GAN, RNF111, SNORD57, TAX1BP1, NUF2,
PPP1R3E, ZNF749, MIR3912, TNFRSF12A, MICOS10-NBL1, MED23, TPP2, TTC41P, TENT5B, ZMAT3, NPM1, TMEM87A, ARL5B, MAK16, RPS10-NUDT3, SNORD50B, HNRNPLL, SNORD139, H4C11, RACGAP1, ZBBX, NPDC1, H4C5, LRRC28, RSF1,
VEZF1, DIABLO, SLC52A2, ARHGEF37, TBC1D2, NUP188, BRD8, SLC6A5, BCS1L, ARL6IP5, ARL6, GNS, MAPK8IP2, SNORD49B, TAF2, SNORA52, SETD4, KCNH4, ECE2, CMC2, MAGOH, CEP164, PDAP1, ATF6, TUBB2B,
LRRIQ1, NDUFV3, COPS2, CPNE4, B3GNT2, PARD6A, GID8, RTKN2, NDUFS5, TANGO6, GABARAP, DNAJC9-AS1, PDE12, AHI1-DT, GRID2, EMC1, PASK, NDOR1, YIPF3, HRH3, MORN2, MEMO1
